Gene list: cav1
Organism: Homo sapiens
Source: Harmonizome dataset GeneRIF Biological Term Annotations
Set type: biological term
Association: gene-biological term associations from literature-supported statements describing functions of genes
Measurement: association by literature curation
caveolin 1, caveolae protein, 22kDa. The scaffolding protein encoded by this gene is the main component of the caveolae plasma membranes found in most cell types. The protein links integrin subunits to the tyrosine kinase FYN, an initiating step in coupling integrins to the Ras-ERK pathway and promoting cell cycle progression. The gene is a tumor suppressor gene candidate and a negative regulator of the Ras-p42/44 mitogen-activated kinase cascade. Caveolin 1 and caveolin 2 are located next to each other on chromosome 7 and express colocalizing proteins that form a stable hetero-oligomeric complex. Mutations in this gene have been associated with Berardinelli-Seip congenital lipodystrophy. Alternatively spliced transcripts encode alpha and beta isoforms of caveolin 1.[provided by RefSeq, Mar 2010] (NCBI Entrez Gene Database, 857)

Genes (96):
- MMP17 (matrix metallopeptidase 17)
- PTGS2 (prostaglandin-endoperoxide synthase 2)
- CAV1 (caveolin 1)
- CFTR (CF transmembrane conductance regulator)
- MKI67 (marker of proliferation Ki-67)
- BBC3 (BCL2 binding component 3)
- LGALS3 (galectin 3)
- PIK3CG (phosphatidylinositol-4,5-bisphosphate 3-kinase catalytic subunit gamma)
- MMP14 (matrix metallopeptidase 14)
- WNT6 (Wnt family member 6)
- MMP9 (matrix metallopeptidase 9)
- NFE2L2 (NFE2 like bZIP transcription factor 2)
- DLC1 (DLC1 Rho GTPase activating protein)
- CAV3 (caveolin 3)
- KCNH2 (potassium voltage-gated channel subfamily H member 2)
- SREBF1 (sterol regulatory element binding transcription factor 1)
- AQP5 (aquaporin 5)
- DOK1 (docking protein 1)
- UBXN6 (UBX domain protein 6)
- BAD (BCL2 associated agonist of cell death)
- NOS3 (nitric oxide synthase 3)
- APOA1 (apolipoprotein A1)
- ROCK1 (Rho associated coiled-coil containing protein kinase 1)
- FASN (fatty acid synthase)
- KLK1 (kallikrein 1)
- RGS14 (regulator of G protein signaling 14)
- MAPK1 (mitogen-activated protein kinase 1)
- ACVRL1 (activin A receptor like type 1)
- VEGFA (vascular endothelial growth factor A)
- GATA6 (GATA binding protein 6)
- LRP6 (LDL receptor related protein 6)
- BRAF (B-Raf proto-oncogene, serine/threonine kinase)
- KDR (kinase insert domain receptor)
- KCNMA1 (potassium calcium-activated channel subfamily M alpha 1)
- HEPACAM (hepatic and glial cell adhesion molecule)
- CASR (calcium sensing receptor)
- SLC16A4 (solute carrier family 16 member 4)
- ETS1 (ETS proto-oncogene 1, transcription factor)
- NPM1 (nucleophosmin 1)
- IGF1R (insulin like growth factor 1 receptor)
- ESR1 (estrogen receptor 1)
- BCL2L1 (BCL2 like 1)
- HIF1A (hypoxia inducible factor 1 subunit alpha)
- ABCG2 (ATP binding cassette subfamily G member 2 (JR blood group))
- STIM1 (stromal interaction molecule 1)
- CDK2AP1 (cyclin dependent kinase 2 associated protein 1)
- ATG5 (autophagy related 5)
- MMP1 (matrix metallopeptidase 1)
- IGF1 (insulin like growth factor 1)
- BRCA1 (BRCA1 DNA repair associated)
- FOXM1 (forkhead box M1)
- RB1 (RB transcriptional corepressor 1)
- ATP5F1B (ATP synthase F1 subunit beta)
- BIRC5 (baculoviral IAP repeat containing 5)
- CAV2 (caveolin 2)
- DERL1 (derlin 1)
- TES (testin LIM domain protein)
- RAF1 (Raf-1 proto-oncogene, serine/threonine kinase)
- SMAD1 (SMAD family member 1)
- PTPN2 (protein tyrosine phosphatase non-receptor type 2)
- MAPK8 (mitogen-activated protein kinase 8)
- SRC (SRC proto-oncogene, non-receptor tyrosine kinase)
- MTOR (mechanistic target of rapamycin kinase)
- EGF (epidermal growth factor)
- PRKCA (protein kinase C alpha)
- ITGB1 (integrin subunit beta 1)
- IGFBP5 (insulin like growth factor binding protein 5)
- IFITM1 (interferon induced transmembrane protein 1)
- FOXO3 (forkhead box O3)
- PGR (progesterone receptor)
- EGFR (epidermal growth factor receptor)
- SLC2A3 (solute carrier family 2 member 3)
- RELA (RELA proto-oncogene, NF-kB subunit)
- TP53 (tumor protein p53)
- AKT1 (AKT serine/threonine kinase 1)
- MMP2 (matrix metallopeptidase 2)
- GLI1 (GLI family zinc finger 1)
- ABCG1 (ATP binding cassette subfamily G member 1)
- ATG12 (autophagy related 12)
- PRNP (prion protein (Kanno blood group))
- ABL1 (ABL proto-oncogene 1, non-receptor tyrosine kinase)
- TRPC1 (transient receptor potential cation channel subfamily C member 1)
- MCL1 (MCL1 apoptosis regulator, BCL2 family member)
- FAS (Fas cell surface death receptor)
- MAPK3 (mitogen-activated protein kinase 3)
- CAVIN3 (caveolae associated protein 3)
- CAVIN1 (caveolae associated protein 1)
- VCP (valosin containing protein)
- SLC3A1 (solute carrier family 3 member 1)
- MAPK14 (mitogen-activated protein kinase 14)
- BCL2 (BCL2 apoptosis regulator)
- ROCK2 (Rho associated coiled-coil containing protein kinase 2)
- COL1A2 (collagen type I alpha 2 chain)
- CLTA (clathrin light chain A)
- NF1 (neurofibromin 1)
- THEM4 (thioesterase superfamily member 4)
